Organism: Homo sapiens
Source: miEAA, NPInter mature

microRNAs (8):
hsa-miR-532-3p hsa-miR-485-3p hsa-miR-28-3p hsa-miR-665 hsa-miR-708-3p hsa-miR-455-3p hsa-miR-6884-5p hsa-miR-3139

microRNA set: NONHSAG038752
